# PANITUMUMAB

Organism: Homo sapiens
Source: DGIdb

Targets (19):
- AREG (amphiregulin): CIViC
- BRAF (B-Raf proto-oncogene, serine/threonine kinase): CGI, CIViC, DoCM, JAX-CKB, OncoKB
- BTC (betacellulin): PharmGKB
- CDKN2A (cyclin dependent kinase inhibitor 2A): CIViC
- EGFR (epidermal growth factor receptor): antibody, inhibitor; CGI, CIViC, ChEMBL, ClearityFoundationBiomarkers, ClearityFoundationClinicalTrial, DoCM, FDA, GuideToPharmacology, MyCancerGenome, TALC, TEND, TTD, TdgClinicalTrial
- EREG (epiregulin): CIViC
- HBEGF (heparin binding EGF like growth factor): PharmGKB
- HRAS (HRas proto-oncogene, GTPase): JAX-CKB
- KRAS (KRas proto-oncogene, GTPase): CGI, CIViC, ClearityFoundationBiomarkers, DoCM, OncoKB
- MAP2K1 (mitogen-activated protein kinase kinase 1): CGI, CIViC, JAX-CKB
- MET (MET proto-oncogene, receptor tyrosine kinase): CGI
- NRAS (NRAS proto-oncogene, GTPase): CGI, CIViC, JAX-CKB, OncoKB, PharmGKB
- NRG1 (neuregulin 1): PharmGKB
- NRG2 (neuregulin 2): PharmGKB
- NRG3 (neuregulin 3): PharmGKB
- PIK3CA (phosphatidylinositol-4,5-bisphosphate 3-kinase catalytic subunit alpha): CIViC
- PTEN (phosphatase and tensin homolog): CGI, CIViC, ClearityFoundationBiomarkers
- TGFA (transforming growth factor alpha): PharmGKB
- TP53 (tumor protein p53): JAX-CKB
